Organism: Rattus norvegicus
Source: miEAA, miRWalk GO mature

microRNAs (22):
- rno-let-7e-5p
- rno-miR-1-3p
- rno-miR-101a-3p
- rno-miR-101b-3p
- rno-miR-124-3p
- rno-miR-132-3p
- rno-miR-206-3p
- rno-miR-21-5p
- rno-miR-25-3p
- rno-miR-290
- rno-miR-292-5p
- rno-miR-301a-3p
- rno-miR-30a-5p
- rno-miR-30e-5p
- rno-miR-322-5p
- rno-miR-34a-5p
- rno-miR-374-5p
- rno-miR-382-5p
- rno-miR-494-3p
- rno-miR-499-5p
- rno-miR-7a-5p
- rno-miR-92a-3p

microRNA set: GO0005509 calcium ion binding
